Transcription factor: ZFP57 (ZFP57 zinc finger protein)
Species: Homo sapiens
Database: ChEA3 tissue library, hematopoietic
Content: genes co-expressed with the factor in samples of this tissue

Co-expressed genes (300):
RPSAP70, LLFOS-48D6.2, GPAT2, RP11-443I9.1, EFNB3, C4orf51, RP11-665E10.1, MSX2P1, HNRNPA1P16, MTARC1, S100A11P1, RP11-972L6.2, CTD-2651B20.2, ZNF33BP1, RP11-66N5.2, RP11-141P6.1, RPL36AP35, RPS4XP9, SLC25A1P1, DHRS11, HSPB1P2, ASB17, KRTDAP, JAGN1, RP11-344H11.5,
ACTBP12, SHB, ARHGAP11A, RP11-77G22.2, TRIM74, CTD-2302E22.1, SYCE3, RP11-510I6.2, ZNF34, TMEM150C, AC069154.4, ATP5MC1P3, PTPN13, GPR162, RP11-386M24.4, MTCO1P24, AC027682.1, RP1-276J11.2, RPS12P27, RIBC2, RP11-2G17.1, HSP90B3P, LHX2, RP11-156F23.2, AL590762.6,
AQP4, NCAPG, MB21D2, RPS15AP12, MSX2, RPSAP10, P4HTM, AC016700.6, TRMT10C, RANP1, RPL12P39, NSMCE1, AC126544.4, YBX1P10, RNASE1, MTMR8, METTL23, TSEN54, TRIM64, ENPP7P5, CTD-2312P21.1, REXO4, UBASH3A, DUX4L13, SYCE2,
TRIM64B, RPS15AP40, SPR, RP11-1099M24.8, TRIM62, MTR, ZNF549, QTRT1P1, CCDC126, ZCRB1, PUDPP3, RP11-434D2.10, AC008268.2, FXNP1, APOBEC2, MRPS21P6, RP3-509L4.3, RPS23P5, CBR3, RP11-192C21.1, HPF1, CTD-2248H3.1, RP11-220D10.1, ENPP7P3, OLA1,
MTCO2P2, RPL12P12, RP3-399J4.2, RPL5P10, AC092933.3, HSPE1P6, CTD-2024I7.1, RP11-111F5.5, TMSB15B, RPS8P10, RP11-163G10.2, RP11-445N18.3, FAM114A2, AC008694.2, KRT18P31, ZFYVE9, CDCA7, RP4-765C7.2, RPL12P42, RPS27AP2, DPCD, KRT18P5, RP11-23F23.3, RPS12P23, IL13,
PDCL3P5, H1-1, RPL12P2, ALG1L10P, RP11-320A16.1, ZNF207, MTHFD2P7, DDX18P1, RP11-478C6.2, RPL34P31, RPS18P6, RP11-712L6.8, PPIAL4D, RP11-983G14.3, VWFP1, PLEKHG7, RP11-119F19.4, RPA4, AC006328.1, AC012005.2, RP11-342L8.2, GEMIN8P4, HMGN1P15, TCEAL8, TUBAL3,
SYDE1, MTCO3P38, TMEM183A, PRH2, RPL7P20, RP11-420K14.2, MRPL15, HNRNPA3P3, EIF4EBP1P1, CTC-575D19.1, NDUFS4, SAMD11, RP11-1070A24.1, EDNRB, CYYR1, RP11-344P13.3, RTL6, PBX3, AC073052.1, FTH1P21, RP11-415K20.1, RPL34P26, RP1-172N19.4, C1D, RP11-697H9.5,
SNX3, RPL4P2, RPL5P17, CWC27, CCDC144BP, C1orf53, RPL29P19, GS1-388B5.4, NIPSNAP3B, ADRA2A, RP11-356M20.2, RP11-305M3.2, RPL4P1, FTH1P12, GABRR1, ITPRIPL1, RPS7P4, KRCC1, AOC2, RABGGTA, ELOVL6, ACSM1, AC104306.1, HDAC11, MRPL46,
NPM1P10, RP11-404O13.4, KRT18P26, BNIP3P25, KDM2B, TRAV33, FNDC10, TXNP5, METTL4, RPL23AP55, TFG, PCLAF, KB-1907C4.2, AK6, RP11-359H3.1, MMS19, AC091654.7, RP11-82H13.2, RP11-621K7.1, AC005786.3, RP11-745A24.2, SIRT5, SORD, ZNF804A, RPS17P8,
PIP5K1B, OR4H6P, OSTCP1, PPIAP21, RP11-305O4.2, RIOX2, CHST13, FIGNL1, DPH2, RPL7AP34, RP5-1120P11.4, EXOSC9, RPL22P11, ATP6V0A4, TET1, RPSAP8, CDK2AP2, DBNDD2, RP11-561B11.1, RPS7P14, RP11-161H23.8, RP11-483K5.2, AC019084.7, RP3-508D13.1, RPSAP75,
CLDN20, FABP5P1, NPM1P42, RP11-889L3.4, PRSS55, PA2G4P1, RPL12P4, RP4-595K12.1, AC083875.2, OR52N1, RPS15AP17, SLC39A8, AC087651.2, RP11-754I20.3, AKR1C1, RPSAP66, PGPEP1L, GTF2F2, ALDOB, RPL5P6, DNLZ, RP4-612B18.1, NPM1P18, SLC30A6, PRDX2P3,
PDZD8, RP4-560B9.6, TTC12, EEF1A1P15, GGCT, RANP6, IRGQ, TMEM254, PARP4P1, RAB40A, CTD-3131K8.1, CTD-2192J16.20, CTB-79E8.3, RPL32P34, RP11-259P15.1, PSMA3, RP11-137J7.3, RP11-646D13.1, DPY19L1P2, RGL4, RPL21, SLC22A17, AC012065.5, CFAP97, TRAPPC6A
